# attention deficit hyperactivity disorder and conduct disorder

Organism: Homo sapiens
Source: Harmonizome dataset GAD Gene-Disease Associations
Set type: disease
Association: gene-disease associations curated from genetic association studies
Measurement: genetic association by data aggregation from genome-wide association and other genetic association studies

disease cluster belonging to disease group psych (Genetic Association Database)

Genes (27):
- GSX1 (GS homeobox 1)
- PKD1L3 (polycystin 1 like 3, transient receptor potential channel interacting)
- GPR85 (G protein-coupled receptor 85)
- PTPRD (protein tyrosine phosphatase receptor type D)
- CWC15 (CWC15 spliceosome associated protein)
- PAWR (pro-apoptotic WT1 regulator)
- SPATA8 (spermatogenesis associated 8)
- FZD7 (frizzled class receptor 7)
- YWHAZ (tyrosine 3-monooxygenase/tryptophan 5-monooxygenase activation protein zeta)
- ABHD13 (abhydrolase domain containing 13)
- DHODH (dihydroorotate dehydrogenase (quinone))
- C5orf15 (chromosome 5 open reading frame 15)
- C16orf46 (chromosome 16 open reading frame 46)
- ETV3L (ETS variant transcription factor 3 like)
- KIRREL3 (kirre like nephrin family adhesion molecule 3)
- RGL1 (ral guanine nucleotide dissociation stimulator like 1)
- PKD1L2 (polycystin 1 like 2 (gene/pseudogene))
- AMOTL1 (angiomotin like 1)
- KDM4D (lysine demethylase 4D)
- ATP8B1 (ATPase phospholipid transporting 8B1)
- ETV3 (ETS variant transcription factor 3)
- LIG4 (DNA ligase 4)
- PDX1 (pancreatic and duodenal homeobox 1)
- COLGALT2 (collagen beta(1-O)galactosyltransferase 2)
- PITRM1 (pitrilysin metallopeptidase 1)
- MYRFL (myelin regulatory factor like)
- RBFOX1 (RNA binding fox-1 homolog 1)
